Set: PFSK-1
Species: Homo sapiens
Database: Harmonizome dataset COSMIC Cell Line Gene Mutation Profiles
Description: disease: malignant primitive neuroectodermal tumor (Cell Line Ontology, CLO_0008425)
Set type: cell line
Association: gene-cell line associations by mutation of gene in cell line
Measurement: gene mutation by data aggregation

Genes (216):
ABCA13 ABCC3 ACSM5 ADAM32 ADAMTSL2 ADAMTSL4 ADGRF2P ADH5 AGBL4 AIFM2 AIRE ANKS1B ANO3 APOBEC3H APOLD1 ASH1L ATOH8 ATP10B ATP9B ATPAF1 BAAT BANF2 BBOX1 BCL2L1 BFSP1
BLM BLVRA BPNT2 CA9 CAD CC2D1A CCDC116 CCN5 CD1A CD247 CDC42BPG CDH1 CEACAM21 CFAP97 CHRM3 CHSY3 CIB4 CIDEC CLP1 CLPX CNTLN COL6A2 CPAMD8 CPAP CPS1
CPSF1 CROCC CRYBG1 CTNND1 CTSF CYFIP2 DACT2 DAPK2 DCHS1 DDIT4 DDX12P DHX57 DMXL1 DNAH11 DNAH2 DNAJB9 DOK1 DOP1B DSE DST DYNC1H1 EDC4 EHD4 EHMT1 EML3
EPB41L4A F8 FAM110C FAM9B FAT4 FBN1 FGF20 FIGNL1 FLG FLNB FN1 FOCAD FOXN1 FRZB GCNT7 GDF2 GGCX GLI3 GLT6D1 GMPR GNA11 GRIK1 GSN H2AC14 H2BC11
H2BC26 HLA-C HPGD HTR1E HYDIN IGFBP7 IKBKB IL20RA IL38 IPO9 ITGB1 KHDRBS2 KLK2 KRT37 LHX4 LMOD3 LONRF1 LONRF2 LZTS3 MACF1 MAP3K6 MED13L MON2 MUC4 MYL6
NBAS NCOA7 NDST4 NECAB1 NFATC2 NFE2L3 NSD2 NUP98 OR10G9 PAPSS2 PATJ PCDH11X PCDHA7 PDE4DIP PFAS PIK3IP1 PLS1 POLD1 PRAMEF10 PSME4 PTCH2 PTPRD PTPRS RAB28 RBBP4
RBM12B RBM44 REEP2 RGS20 RHBDF2 RP1L1 RPA1 RSPO2 RUMY1 SCAF1 SCN3A SELENBP1 SEMA6C SEMG1 SERPINB5 SGK3 SIGLEC5 SKIC3 SLC12A6 SLC26A6 SLC35B2 SLC4A7 SLC6A16 SMARCD3 SMC4
SMYD4 SOS1 SOX13 SP100 SPOCD1 SPTA1 STING1 SYTL2 TAS2R31 TBC1D2B TGFBR3 TLK2 TM2D1 TM9SF2 TMEM161B TMEM214 TMTC2 TNPO2 TP53 TPBG TPH2 TRIM74 TSC2 TUBGCP3 TUBGCP6
UBA7 USP19 VPS13C WEE1 WFS1 XBP1 ZNF121 ZNF136 ZNF292 ZNF513 ZNF530 ZNF610 ZNF708 ZNF709 ZNF784 ZNF786
